# Lung_Nishiyamaar_50genes

Organism: Homo sapiens
Source: GeneSigDB
Tissue: Lung
Study organism: Human
Platform: Clontech_Atlas_13K
Source paper: PMID 12643756, table21

Table 2. List of Genes Differentially Expressed between CDDP- and CDDP/m-Treatment in PC-14 Cells (50 genes)

Genes (49):
FASTK, PLCD1, TNF, TYMS, GSTM1, DDX18, IGFBP4, TFAP2B, PRKAR1B, ABL2, POLB, CASP9, CHEK1, HNRNPL, ITGA8, NME2, RND2, PLA2G2A, TIE1, GSR, IFNG, MAP2K4, DNTT, ITGB7, TIMP3,
MAP1B, CEACAM5, IL15RA, MDM2, NFKB1, CDK9, MGMT, ITGB8, UGT1A1, GAD2, XDH, FGF6, PRKCD, ARHGDIB, IRS4, MMP17, PTBP1, MMP2, KRT7, RHOG, ITGA9, ABCG2, HDAC3, ITGB1
